decreased susceptibility to weight loss
Mus musculus, Mouse Genome Informatics, Mammalian Phenotype annotations of single-gene genotypes

smaller decrease in body weight over time when compared to the average decrease in weight in response to dietary modification, fasting or caloric restriction, infection or xenobiotic treatment

Identifier: MP:0010181
Parent terms: is a abnormal susceptibility to weight loss

Genes whose perturbation gives this phenotype (10):
- Padi4 (peptidyl arginine deiminase, type IV): Padi4<tm1.1Kmow>/Padi4<tm1.1Kmow> PMID:21779371
- Nox4 (NADPH oxidase 4): Nox4<tm1Kkr>/Nox4<tm1Kkr> PMID:21391892
- Ct55 (cancer/testis antigen 55): Ct55<em1Xdzg>/Ct55<em1Xdzg> PMID:30944312
- Ticam1 (TIR domain containing adaptor molecule 1): Ticam1<tm1Aki>/Ticam1<tm1Aki> PMID:18802464
- Naipc: Naipc<tm1.1Kmma>/Naipc<tm1.1Kmma> PMID:25732303
- Il17rb (interleukin 17 receptor B): Il17rb<tm1Tgi>/Il17rb<tm1Tgi> PMID:25888259; Il17rb<tm1Tgi>/Il17rb<+> PMID:25888259
- Klb (klotho beta): Klb<tm1.1Akha>/Klb<tm1.1Akha> PMID:23209629
- Tlr4 (toll-like receptor 4): Tlr4<Lps-d>/Tlr4<Lps-d> PMID:18802464
- Il25 (interleukin 25): Il25<tm1.1Cdon>/Il25<tm1.1Cdon> PMID:25888259
- Havcr2 (hepatitis A virus cellular receptor 2): Havcr2<tm1Bmed>/Havcr2<tm1Bmed> PMID:22875804
